# 4933433G15Rik

Organism: Mus musculus
Source: miEAA, NPInter mature

microRNAs (7):
mmu-miR-18a-3p mmu-miR-297a-5p mmu-miR-297b-3p mmu-miR-297c-3p mmu-miR-323-3p mmu-miR-33-3p mmu-miR-743b-3p
